Organism: Homo sapiens
Source: ChEA3 tissue library, innate immunity
Content: genes co-expressed with the factor in samples of this tissue

Co-expressed genes (300):
MBTD1, RFC1, SMARCC1, SUPT16H, EIF4B, CNOT6, VIRMA, PABPC1, UBR5, XPO1, ANP32A, PUM2, NXPE3, CSNK2A1, CEP78, SNRNP200, FXR1, NECTIN1, SDK2, CILK1, KLC4, PDS5A, NSD2, SIN3A, HP1BP3,
RBBP4, SUDS3, SMC1A, ADNP, NPEPPS, SETD2, TASOR, ELP1, IPO5, SMC4, PTCH1, MAP1A, CAPRIN1, UNC119B, HNRNPU, TAF1, DHX9, FRYL, WDR82, CRKL, DDHD2, ZBTB44, TSLIG3B, POLR2B, RCBTB1,
RPRD1A, RCOR3, NUDT21, CSPP1, CSDE1, CCP110, TPR, HAUS6, NBAS, PRKDC, SMC5, TOMM20, SMG6, TOP2B, CBX2, ZMYM4, XPOT, CKAP5, NR2C2, AARS1, RPL7L1, SLC6A9, UPF2, SRSF1, HNRNPD,
KIAA1143, ZNF217, TRIM44, PPP3R1, STAU2, KTN1, HIPK1, TFCP2, TTBK2, MIB1, CUL4B, KDM3B, LANCL1, NPM1, USP7, UBFD1, SLC38A1, SSRP1, ARHGAP19, PTPRS, HNRNPA1, IREB2, SET, CANX, MLEC,
EEF2, TOPBP1, ACACA, DNAJC21, SMC3, GPSM2, SACS, EPHB4, EIF4ENIF1, CCNB1IP1, WDR19, ALMS1, CFAP97, NCBP3, SENP6, ASNS, G3BP2, HSP90AB1, POGZ, MED14, UBTF, CAND1, PM20D2, SERBP1, EEF1A1,
HSPD1, ODC1, HBS1L, EIF4A2, RAD21, PPAT, CCDC14, TCF20, COPG2, BBX, DCK, WDR41, HMGB1, LUC7L2, CLPX, PARP1, HNRNPH1, ANKIB1, BAZ1B, MTREX, ILF3, EPB41, ANP32E, GLRB, PTGES3,
NUCKS1, TNRC6A, MLLT10, UBE2O, FAM168B, PHF10, TCF3, AKAP9, PANK1, SLMAP, ZNF664, RNMT, PCBP2, CENPV, WDR6, LIX1L, C9orf40, GTF2I, HPS4, MATR3, CHML, NNT, CCNT1, TARDBP, CAPN7,
TCF12, CNTNAP1, SMARCA2, MFAP3L, CBX3, DDX42, RAB3GAP2, TRMT11, PRKD1, PHF3, ARFGEF1, IRF2BP2, CLASP1, UBA2, NCOA6, WASF1, HSPA4L, NONO, GPAM, PKP4, ALDH1L2, APPBP2, GNAS, TMEM198, TMEM245,
HLTF, HNRNPR, HNRNPA2B1, SLTM, NF1, ODF2, TBCEL, LRRC37BP1, PFKM, DENND5B, SMC2, KMT5B, OR2C3, ZMYM2, ATL2, AKAP11, SLC12A2, ZNF644, NSD1, DYNC2H1, FLNB, ADD1, THNSL1, TMED8, CMTM4,
DHTKD1, ZNF146, KDM1A, JMY, CHAMP1, KDM3A, OXCT1, UBE3A, AFF3, OTUD3, ATF7IP, FUBP1, HDAC2, TNKS, MDC1, ZNF770, RABGAP1, SOCS7, ZFP91, CWC27, PNN, TM9SF3, LSM14B, ARID1B, UBXN7,
FAM27E3, ZKSCAN1, HSP90B1, EHMT2, MEX3B, INTS3, PPM1E, FUBP3, PRKCE, USP1, SHISA7, BCL7A, ATRNL1, MYO6, MSH6, HNRNPA3, MTCL1, YLPM1, RNF20, KCTD1, PCMTD2, MYO9A, GSE1, ZNF48, NUCLEOLIN,
FBXW2, GKAP1, WDR47, CTCF, USP34, DONSON, USP46, TTC17, SRSF10, LIG3, ZNF638, USP48, EHBP1, PDXP, NIPA1, LRRC20, SLC25A36, KAT6A, ZNF275, ZRANB1, PTAR1, CBX5, ZHX3, UBA5, SLC25A23

Transcription factor: TCFL5 (transcription factor like 5)
